Organism: Danio rerio
Source: Alliance of Genome Resources disease annotations
Evidence codes: IEA electronic annotation

Associated genes (2):
- pthlha (parathyroid hormone-like hormone a): implicated via orthology, IEA based on PTHLH (Hsa)
- pthlhb (parathyroid hormone-like hormone b): implicated via orthology, IEA based on PTHLH (Hsa)

Disease: brachydactyly type E2
A characterized byautosomal dominant inheritance of short stature, tooth abnormalities, and short metacarpals and metatarsals that has material basis in heterozygous mutation in the PTHLH gene on chromosome 12p.
Identifier: DOID:0110976
Synonyms: BDE2; PTHLH-RELATED CONDITION
Parent terms: is a genetic disease; is a Congenital Foot Deformities; is a Congenital Hand Deformities; is a Growth Disorders; is a Brachydactyly, Type E
